cyclic nucleotide-dependent protein kinase activity
Homo sapiens, Harmonizome dataset GO Molecular Function Annotations 2023

Catalysis of the reaction: ATP + a protein = ADP + a phosphoprotein. This reaction requires the presence of a cyclic nucleotide. (Gene Ontology, GO_0004690)

Link: http://amigo.geneontology.org/amigo/term/GO:0004690
Set type: molecular function
Association: gene-molecular function associations from curated gene annotations
Measurement: association by literature curation

Genes (8):
- PRKAG1 (protein kinase AMP-activated non-catalytic subunit gamma 1)
- PRKG2 (protein kinase cGMP-dependent 2)
- PRKAA1 (protein kinase AMP-activated catalytic subunit alpha 1)
- PRKACA (protein kinase cAMP-activated catalytic subunit alpha)
- PRKX (protein kinase cAMP-dependent X-linked catalytic subunit)
- PRKG1 (protein kinase cGMP-dependent 1)
- PRKACG (protein kinase cAMP-activated catalytic subunit gamma)
- PRKACB (protein kinase cAMP-activated catalytic subunit beta)
